GO term: regulation of Rap protein signal transduction
Species: Dictyostelium discoideum
Database: Gene Ontology annotations
Description: Any process that modulates the frequency, rate or extent of Rap protein signal transduction.
Identifier: GO:0032487
Parent terms: is a regulation of small GTPase mediated signal transduction
Regulates: regulates Rap protein signal transduction
Aspect: biological process
Evidence codes: IMP mutant phenotype

Genes annotated directly (1):
- DDB_G0271806 (RapGAP/RanGAP domain-containing protein): involved in, IMP PMID:30194235
